# MP:0003463 abnormal single cell response

Organism: Mus musculus
Source: Enrichr library MGI Mammalian Phenotype 2017
Set type: genes associated with a phenotype

Genes (25):
Adcy8, Cacna1b, Cacna1g, Clock, Cngb1, Creb1, Drd4, Gabrb1, Gjd2, Glra1, Glra2, Grik2, Grin3a, Kcna2, Kcnh3, Kcnn2, Mrgprd, P2rx3, Ptchd1, Scn10a, Scn11a, Shank3, Slc17a7, Trpc1, Trpc4
